physical urticaria
Homo sapiens, DISEASES (Jensen lab), knowledge channel; confidence from 1 to 5

An urticaria induced by external physical influences.

Identifier: DOID:0060220
Parent terms: is a urticaria
Child terms with annotated genes: vibratory urticaria (1)

Genes annotated directly (1):
- ADGRE2 (adhesion G protein-coupled receptor E2): confidence 5, MedlinePlus
